Organism: Homo sapiens
Source: INOH, ConsensusPathDB

Genes (67):
- FGF6 (fibroblast growth factor 6)
- YWHAQ (tyrosine 3-monooxygenase/tryptophan 5-monooxygenase activation protein theta)
- SOS1 (SOS Ras/Rac guanine nucleotide exchange factor 1)
- FGF3 (fibroblast growth factor 3)
- FGF1 (fibroblast growth factor 1)
- ELK4 (ETS transcription factor ELK4)
- ELK1 (ETS transcription factor ELK1)
- FGF18 (fibroblast growth factor 18)
- PIK3CD (phosphatidylinositol-4,5-bisphosphate 3-kinase catalytic subunit delta)
- PLCG1 (phospholipase C gamma 1)
- FGF14 (fibroblast growth factor 14)
- MAPK1 (mitogen-activated protein kinase 1)
- PIK3CB (phosphatidylinositol-4,5-bisphosphate 3-kinase catalytic subunit beta)
- YWHAB (tyrosine 3-monooxygenase/tryptophan 5-monooxygenase activation protein beta)
- FGFR3 (fibroblast growth factor receptor 3)
- KRAS (KRas proto-oncogene, GTPase)
- FGF7 (fibroblast growth factor 7)
- ETS1 (ETS proto-oncogene 1, transcription factor)
- YWHAH (tyrosine 3-monooxygenase/tryptophan 5-monooxygenase activation protein eta)
- FGF17 (fibroblast growth factor 17)
- RAF1 (Raf-1 proto-oncogene, serine/threonine kinase)
- GAB1 (GRB2 associated binding protein 1)
- PRKCD (protein kinase C delta)
- FGFR2 (fibroblast growth factor receptor 2)
- FGF5 (fibroblast growth factor 5)
- FGF19 (fibroblast growth factor 19)
- FLI1 (Fli-1 proto-oncogene, ETS transcription factor)
- PLCG2 (phospholipase C gamma 2)
- FGF11 (fibroblast growth factor 11)
- MAPK3 (mitogen-activated protein kinase 3)
- FGFR1 (fibroblast growth factor receptor 1)
- MAP2K1 (mitogen-activated protein kinase kinase 1)
- FGF8 (fibroblast growth factor 8)
- FGF22 (fibroblast growth factor 22)
- FGFR4 (fibroblast growth factor receptor 4)
- HRAS (HRas proto-oncogene, GTPase)
- FRS3 (fibroblast growth factor receptor substrate 3)
- SPRY1 (sprouty RTK signaling antagonist 1)
- ETV6 (ETS variant transcription factor 6)
- PIK3R1 (phosphoinositide-3-kinase regulatory subunit 1)
- YWHAG (tyrosine 3-monooxygenase/tryptophan 5-monooxygenase activation protein gamma)
- ETS2 (ETS proto-oncogene 2, transcription factor)
- ARAF (A-Raf proto-oncogene, serine/threonine kinase)
- FGF2 (fibroblast growth factor 2)
- MAP2K2 (mitogen-activated protein kinase kinase 2)
- FGF20 (fibroblast growth factor 20)
- FGF10 (fibroblast growth factor 10)
- FGF16 (fibroblast growth factor 16)
- DUSP6 (dual specificity phosphatase 6)
- FGF4 (fibroblast growth factor 4)
- NRAS (NRAS proto-oncogene, GTPase)
- GRB2 (growth factor receptor bound protein 2)
- BRAF (B-Raf proto-oncogene, serine/threonine kinase)
- YWHAZ (tyrosine 3-monooxygenase/tryptophan 5-monooxygenase activation protein zeta)
- FGF21 (fibroblast growth factor 21)
- ELK3 (ETS transcription factor ELK3)
- ERG (ETS transcription factor ERG)
- FGF9 (fibroblast growth factor 9)
- PIK3CA (phosphatidylinositol-4,5-bisphosphate 3-kinase catalytic subunit alpha)
- SPI1 (Spi-1 proto-oncogene)
- FRS2 (fibroblast growth factor receptor substrate 2)
- SOS2 (SOS Ras/Rho guanine nucleotide exchange factor 2)
- YWHAE (tyrosine 3-monooxygenase/tryptophan 5-monooxygenase activation protein epsilon)
- FGF13 (fibroblast growth factor 13)
- ETV5 (ETS variant transcription factor 5)
- FGF23 (fibroblast growth factor 23)
- SFN (stratifin)

Pathway: FGF
